Organism: Homo sapiens
Source: ChEA3 tissue library, brain
Content: genes co-expressed with the factor in samples of this tissue

Co-expressed genes (300):
BIN2P2, RP11-745H7.1, RP4-655L22.4, CCL22, HSBP1, ZFP42, LYZL6, MAP2K6, PCBP2P3, POT1, OR51B3P, IGLV1-44, RPL12P48, CNOT9, IGHJ6, PDE6A, IGHV4-4, RP1-253B10.1, GOLGA2P2Y, RP11-641C17.1, IGKV1-16, IGLC2, RPL7P16, RP5-934G17.6, AC091654.7,
SNRPGP14, IGLV2-11, RPS3AP50, ATP6V0D2, TRAV3, QTRT1P1, HLA-G, CCL17, RP1-164F3.8, AC079112.1, CCR8, IGKV1-8, LGMNP1, AP000593.5, PFN1P10, IGHM, MTND2P38, AP1B1P2, IGLV1-47, ACSM3, NECAP1P1, FTH1P2, TRA2A, IGLC3, DEFB104A,
SHC1P1, GNAI2P1, NIBAN3, POTEKP, LAMTOR5, GLUD1P4, RP11-1036E20.7, ACTG1P21, ITGA6, DEFB104B, ACTBL2, HLA-K, AC025335.1, LRRC74B, IGLV9-49, H3-5, IGKV2-30, FTH1P5, GAPDHP44, CTC-250P20.2, AL023875.1, RP11-136G2.1, RP11-386I23.1, HNRNPCL3, PPP6C,
ZNF123P, RP11-815J4.5, DDX50P1, RP11-60C6.8, PIM2, ABCA13, KRTAP19-5, RP11-343B5.1, RP11-241F15.9, EIF4E, RP11-959F10.4, MORC1, IQANK1, PSPC1P2, P2RY10, AL365202.1, ALDOAP2, IGLV2-8, HCK, GAPDHP65, G6PC1, EFNA5, GGT6, OR2M3, HCAR1,
MMS22L, EPHA1, AC021021.1, IGLV3-1, SNRPCP15, SNRPCP8, RP11-396C23.3, ANGPT4, RP11-286H14.4, FTMT, RP11-804M7.2, HRH4, AC079305.5, CCDC14, RP11-182J1.14, CCN5, CYP2B6, RPL7AP38, IGHV5-51, RP11-451J24.1, FKBP9P1, HS3ST3B1, TBL1XR1, SAR1AP1, ACTR3P3,
RPSAP28, RPL29P25, PAN3, IGHA1, PRR13P4, EIF4A1P6, RP11-481K9.4, RP11-305L7.5, RP3-432I18.1, UBBP1, TUBB8P6, CRIPTO, RP4-744I24.4, GAPDHP29, GPR65, SINHCAF, RP1-85D24.2, RP11-373A6.1, TAF1A, RP11-549B18.3, EEF1A1P5, CLEC7A, MYO1F, MIA2, EEF1A1P26,
CFL1P8, CFL1P4, RP11-467N20.7, GPX1P1, RP11-543B16.2, CYCSP29, RP1-153P14.3, TNFRSF8, KRT38, AC109486.1, OFD1P2Y, MED28P2, TNFRSF9, LIPJ, PKMP2, EMX2, PARD6B, RP13-313G19.2, EIF1P4, SLC31A1P1, MYLKP1, CCNQP1, SERINC5, LA16C-3G11.7, AC111200.7,
FAM227A, CIMIP5, RP11-440K22.1, POTEJ, RPS2P45, MDM4, PFN1P11, RP11-6F2.3, PGAM1P2, RP11-467L13.4, TREML4, B3GNT2P1, RP11-286N22.8, RP11-1180F24.3, CYCSP48, AC005795.1, THRAP3, PRODH2, IGHV3-49, RP11-157L10.1, OR8S21P, SDHDP2, HSPA8P14, RP1-241P17.4, AC113404.1,
TPTE2P6, IGKV3D-20, CAP1P2, TRBV27, RP11-385M4.2, CTAGE16P, CCL28, ATP5F1BP1, HINT1P2, LILRA2, RP3-400B16.2, SAR1A, TNFSF14, FTLP5, CCNQP2, ZNF286B, OFCC1, LDHAP7, KLHL28, RP11-365O16.1, AF111168.1, NECTIN3, RP11-416L21.2, SLC35F2, RP11-749H20.3,
CCR7, PSAT1P1, LSM12, RPS4XP3, IFNG, ANKLE1, IQCN, ALDOAP1, GAPDHP63, SALL4, PCBD2, RP11-480I12.2, COX5BP1, RP1-146I3.1, COX15, EEF1A1P12, LCLAT1, COX6CP10, DPPA3P2, APELA, SNX29P2, COX6CP16, FTH1P16, IL2RG, NUP155,
UCP2, AC013474.4, DBF4P1, F2RL3, VWA8P1, ATP5MC1P6, RP11-344H11.5, RP11-471J7.1, ACTBP11, SDC4P, YWHAQP5, LCP1, C18orf54, TMEM209, PTP4A1P2, RAP2C, RP11-177C12.4, TMEM41B, POGLUT1, CYLC1, CD6, RPL35P5, RO60, SLC25A5P8, RP11-77P16.1,
AP1S3, TSPAN6, JCHAIN, PKLR, PON3, RP11-452K20.1, RP11-716A19.3, RP11-514O12.4, CD1C, SMIM31, AICDA, KCNJ5, RP11-762H8.2, CYP2B7P, KB-1205A7.1, EEF1A1P10, RP11-8L18.2, MARCKSL1P2, MDS2, ZSCAN10, RP11-249C24.12, TNNI1, RP4-580O19.2, KRT15, ATP5PBP7

Transcription factor: IRF4 (interferon regulatory factor 4)
